# regulation of viral genome replication

Organism: Bos taurus
Source: Gene Ontology annotations
Aspect: biological process
Evidence codes: ISS sequence or structural similarity

Any process that modulates the frequency, rate or extent of viral genome replication.

Genes annotated directly (1):
- PPIA (peptidylprolyl isomerase A): involved in, ISS

Further genes annotated to more specific terms (42):
- TRIM6 (tripartite motif containing 6)
- SHFL (shiftless antiviral inhibitor of ribosomal frameshifting)
- AICDA (activation induced cytidine deaminase)
- TOP2B (DNA topoisomerase II beta)
- ISG15 (ISG15 ubiquitin like modifier)
- INPP5K (inositol polyphosphate-5-phosphatase K)
- A0A3Q1MA43
- PTGDS (prostaglandin D2 synthase)
- OAS1X (2',5'-oligoadenylate synthetase 1, 40/46kDa)
- ADARB1 (adenosine deaminase RNA specific B1)
- MAVS (mitochondrial antiviral signaling protein)
- RSAD2 (radical S-adenosyl methionine domain containing 2)
- FKBP6 (FKBP prolyl isomerase family member 6 (inactive))
- APOBEC3Z1 (apolipoprotein B mRNA editing enzyme, catalytic polypeptide-like 3A)
- CXCL8 (C-X-C motif chemokine ligand 8)
- LOC112441484 (interferon-induced transmembrane protein 3)
- ZC3HAV1 (zinc finger CCCH-type containing, antiviral 1)
- LOC100139670 (interferon-induced protein with tetratricopeptide repeats 1)
- IFIH1 (interferon induced with helicase C domain 1)
- HMGA2 (high mobility group AT-hook 2)
- ILF3 (interleukin enhancer binding factor 3)
- APOBEC3H (apolipoprotein B mRNA editing enzyme catalytic subunit 3H)
- CCL5 (C-C motif chemokine ligand 5)
- LARP1 (La ribonucleoprotein 1, translational regulator)
- TARBP2 (TARBP2 subunit of RISC loading complex)
- TOP2A (DNA topoisomerase II alpha)
- OASL (2'-5'-oligoadenylate synthetase like)
- N4BP1 (NEDD4 binding protein 1)
- ZNFX1 (zinc finger NFX1-type containing 1)
- EIF2AK2 (eukaryotic translation initiation factor 2 alpha kinase 2)
- PPID (peptidylprolyl isomerase D)
- OAS2 (2'-5'-oligoadenylate synthetase 2)
- SRPK1 (SRSF protein kinase 1)
- LOC112444847 (interferon-induced transmembrane protein 1)
- PROX1 (prospero homeobox 1)
- PABPC1 (poly(A) binding protein cytoplasmic 1)
- ISG20 (interferon stimulated exonuclease gene 20)
- CNOT7 (CCR4-NOT transcription complex subunit 7)
- NOTCH1 (notch receptor 1)
- MX1 (MX dynamin like GTPase 1)
- OAS1Y (2',5'-oligoadenylate synthetase 1, 40/46kDa)
- PDE12 (phosphodiesterase 12)

Identifier: GO:0045069
Parent terms: is a regulation of viral life cycle
Regulates: regulates viral genome replication
Child terms with annotated genes: positive regulation of viral genome replication (13); negative regulation of viral genome replication (30); regulation of single stranded viral RNA replication via double stranded DNA intermediate (7)
